Organism: Mus musculus
Source: Alliance of Genome Resources curated wild-type expression
Aspect: anatomical structure

Genes expressed here (12):
- Cpxm2 (carboxypeptidase X, M14 family member 2): (TS26, RNA in situ) PMID:32640236
- Igfbp3 (insulin-like growth factor binding protein 3): (TS24, RT-PCR) PMID:32640236; (TS26, RT-PCR) PMID:32640236
- Capn6 (calpain 6): (TS26, RT-PCR) PMID:32640236; (TS24, RT-PCR) PMID:32640236
- Tnmd (tenomodulin): (TS26, RNA in situ) PMID:32640236
- Myh8 (myosin, heavy polypeptide 8, skeletal muscle, perinatal): (TS26, RNA in situ) PMID:32640236
- Postn (periostin, osteoblast specific factor): (TS26, RT-PCR) PMID:32640236
- Acta2 (actin alpha 2, smooth muscle, aorta): (TS26, RNA in situ) PMID:32640236
- Sfrp2 (secreted frizzled-related protein 2): (TS26, RNA in situ) PMID:32640236
- Col8a1 (collagen, type VIII, alpha 1): (TS26, RNA in situ) PMID:32640236
- Lgr5 (leucine rich repeat containing G protein coupled receptor 5): (TS26, RNA in situ) PMID:32640236
- Frem1 (Fras1 related extracellular matrix protein 1): (TS27, immunohistochemistry) PMID:21931569
- Col5a1 (collagen, type V, alpha 1): (TS26, RT-PCR) PMID:32640236

Structure: frontal suture mesenchyme
Identifier: EMAPA:38215
Parent terms: is a cranial suture mesenchyme; part of frontal suture
